CDC42BPA (Homo sapiens): relations recorded in curated interaction databases

CDC42BPA interacts with AFDN (BioGRID) [PMID 34079125]; AR (BioGRID) [PMID 32814769]; ARF6 (BioGRID) [PMID 34079125, 35844135]; ARHGEF2 (BioGRID) [PMID 36736316]; ARL14 (BioGRID) [PMID 35844135]; ARL15 (BioGRID) [PMID 35844135]; ARL4C (BioGRID) [PMID 35844135]; BCL2L12 (BioGRID) [PMID 33961781]; C11orf52 (BioGRID) [PMID 34079125]; CAV1 (BioGRID) [PMID 34079125]; CDC42 (IntAct/BioGRID) [PMID 9418861, 15194684, 20936779, 31871319, 35271311]; CDC42BPB (IntAct/BioGRID) [PMID 23414517, 35271311]; CDK9 (BioGRID) [PMID 27684187]; CDKN2D (BioGRID) [PMID 33961781]; CENPQ (IntAct/BioGRID) [PMID 26496610]; CEP135 (IntAct) [PMID 35709258]; CEP152 (IntAct) [PMID 35709258]; CFTR (IntAct) [PMID 36012204]; CSNK2B (BioGRID) [PMID 33961781]; CTDSPL2 (IntAct/BioGRID) [PMID 26496610]; CXADR (BioGRID) [PMID 34079125]; DIRAS3 (BioGRID) [PMID 34079125]; DISC1 (IntAct) [PMID 31413325]; DNAJC5 (BioGRID) [PMID 33957083]; DNAJC5B (BioGRID) [PMID 33957083].
CDC42BPA interacts with DNAJC7 (BioGRID) [PMID 33957083]; DOT1L (BioGRID) [PMID 35850772]; DPP4 (BioGRID) [PMID 34709727]; EBAG9 (BioGRID) [PMID 34079125]; EPB41L4A (BioGRID) [PMID 34079125]; EPPK1 (BioGRID) [PMID 35271311]; ESR1 (IntAct/BioGRID) [PMID 31527615]; EZR (BioGRID) [PMID 34079125]; FAM167A (IntAct/BioGRID) [PMID 28514442, 33961781]; FCGR1A (IntAct/BioGRID) [PMID 28514442, 33961781]; FLOT1 (BioGRID) [PMID 34079125]; FMR1 (IntAct) [PMID 31413325]; GJA1 (BioGRID) [PMID 34079125]; GJD3 (BioGRID) [PMID 34079125]; GLDC (BioGRID) [PMID 34244482]; GPRC5B (BioGRID) [PMID 33961781]; GRK2 (BioGRID) [PMID 35271311]; H1-2 (IntAct/BioGRID) [PMID 30021884]; HAVCR2 (BioGRID) [PMID 33961781]; HDAC1 (IntAct/BioGRID) [PMID 26496610]; HNRNPL (BioGRID) [PMID 28611215]; HNRNPU (IntAct/BioGRID) [PMID 30021884]; HRAS (IntAct/BioGRID) [PMID 30194290]; INKA2 (IntAct/BioGRID) [PMID 26186194, 28514442, 33961781]; INO80B (BioGRID) [PMID 28561026].
CDC42BPA interacts with KCNJ2 (IntAct) [PMID 32541000]; KCTD17 (IntAct/BioGRID) [PMID 26186194, 28514442, 33961781]; KIF20B (IntAct/BioGRID) [PMID 26496610]; KRAS (IntAct/BioGRID) [PMID 30194290, 34079125]; KRT18 (BioGRID) [PMID 35271311]; LAMP1 (BioGRID) [PMID 34079125]; LAMP2 (BioGRID) [PMID 34079125]; LAMTOR1 (BioGRID) [PMID 34079125]; LCK (BioGRID) [PMID 34079125]; LGR4 (BioGRID) [PMID 24639526]; LIMK1 (HPRD) [PMID 10652353]; LIMK2 (HPRD) [PMID 11340065]; LRRC31 (BioGRID) [PMID 33005030]; LURAP1 (BioGRID) [PMID 33961781]; LURAP1L (IntAct/BioGRID) [PMID 26186194, 28514442, 33961781]; LYN (BioGRID) [PMID 34079125]; MARCKS (BioGRID) [PMID 34079125]; MEN1 (BioGRID) [PMID 35850772]; MLNR (BioGRID) [PMID 33961781]; MYC (BioGRID) [PMID 35013218]; MYL12A (IntAct) [PMID 11283256]; MYL2 (HPRD) [PMID 9418861]; MYL9 (HPRD) [PMID 11283256]; MYO18A (IntAct) [PMID 18854160]; NEFM (BioGRID) [PMID 35271311].
CDC42BPA interacts with NRAS (IntAct/BioGRID) [PMID 30194290, 30639242]; NTRK1 (BioGRID) [PMID 25921289]; OCLN (BioGRID) [PMID 34079125]; PARD3 (BioGRID) [PMID 34079125]; PKHD1 (BioGRID) [PMID 34079125]; PLEKHA4 (BioGRID) [PMID 31091453]; PLK4 (BioGRID) [PMID 27872092]; PPM1A (BioGRID) [PMID 18586681]; PPP1R12C (HPRD) [PMID 11399775]; PRPS2 (BioGRID) [PMID 33961781]; PTGES3 (BioGRID) [PMID 33961781]; PTPRM (IntAct/BioGRID) [PMID 27880917]; PYGB (BioGRID) [PMID 35831314]; RAB11A (BioGRID) [PMID 34079125]; RAB2A (BioGRID) [PMID 34079125]; RAB35 (BioGRID) [PMID 34079125]; RAB7A (BioGRID) [PMID 34432599]; RAC1 (BioGRID) [PMID 31871319]; RAC2 (BioGRID) [PMID 31871319]; RAC3 (BioGRID) [PMID 31871319]; RAF1 (BioGRID) [PMID 36244648]; RBM8A (IntAct/BioGRID) [PMID 26496610]; RHOA (BioGRID) [PMID 31871319]; RHOB (BioGRID) [PMID 31871319, 34079125]; RHOD (BioGRID) [PMID 31871319].
CDC42BPA interacts with RHOF (BioGRID) [PMID 31871319]; RHOG (BioGRID) [PMID 31871319]; RHOH (BioGRID) [PMID 31871319]; RHOJ (BioGRID) [PMID 31871319]; RHOQ (IntAct/BioGRID) [PMID 15194684, 31871319]; RHOU (BioGRID) [PMID 31871319]; RHOV (BioGRID) [PMID 31871319]; RND1 (BioGRID) [PMID 31871319]; RND2 (BioGRID) [PMID 31871319]; RND3 (BioGRID) [PMID 31871319]; RPL28 (IntAct/BioGRID) [PMID 28514442]; RPL7A (BioGRID) [PMID 33961781]; RUFY1 (BioGRID) [PMID 36282215]; RYBP (IntAct) [PMID 34316702]; SEPTIN10 (BioGRID) [PMID 34079125]; SEPTIN9 (BioGRID) [PMID 34079125]; SERBP1 (IntAct/BioGRID) [PMID 30021884]; SFN (IntAct/BioGRID) [PMID 36931259]; SKA3 (IntAct/BioGRID) [PMID 26496610]; SLC31A1 (BioGRID) [PMID 33961781]; SNAPIN (IntAct/BioGRID) [PMID 23414517]; SNRNP70 (BioGRID) [PMID 29802200]; SOX2 (BioGRID) [PMID 34732716]; SP1 (IntAct/BioGRID) [PMID 35140242]; STX4 (BioGRID) [PMID 34079125].
CDC42BPA interacts with STX6 (BioGRID) [PMID 34079125]; STX7 (BioGRID) [PMID 34079125]; TAF1 (IntAct/BioGRID) [PMID 23414517]; TBX5 (BioGRID) [PMID 35182466]; TGM2 (IntAct/BioGRID) [PMID 26496610]; TOP3B (BioGRID) [PMID 35748872]; TRIM67 (BioGRID) [PMID 36215168]; USP7 (BioGRID) [PMID 36243803]; VIRMA (BioGRID) [PMID 29507755]; VPS33A (BioGRID) [PMID 29778605]; YWHAB (IntAct/BioGRID) [PMID 36931259]; YWHAE (IntAct/BioGRID) [PMID 35271311, 36931259]; YWHAG (IntAct/BioGRID) [PMID 28514442, 33961781, 36931259]; YWHAH (IntAct/BioGRID) [PMID 28514442, 33961781, 36931259]; YWHAQ (IntAct/BioGRID) [PMID 36931259]; YWHAZ (IntAct/BioGRID) [PMID 35271311, 36931259]; ZFPL1 (BioGRID) [PMID 34079125].